Gene list: GOBP_OXIDATIVE_DEMETHYLATION
Species: Mus musculus
Database: MSigDB 2026.2.Mm, GO biological process
Description: oxidative demethylation
Exact source: GO:0070989

Members (20):
- Alkbh1 (alkB homolog 1, histone H2A dioxygenase)
- Alkbh7 (alkB homolog 7)
- Cyp1a2 (cytochrome P450, family 1, subfamily a, polypeptide 2)
- Cyp2c40 (cytochrome P450, family 2, subfamily c, polypeptide 40)
- Cyp2c54 (cytochrome P450, family 2, subfamily c, polypeptide 54)
- Cyp2c65 (cytochrome P450, family 2, subfamily c, polypeptide 65)
- Cyp2c66 (cytochrome P450, family 2, subfamily c, polypeptide 66)
- Cyp2c67 (cytochrome P450, family 2, subfamily c, polypeptide 67)
- Cyp2c68 (cytochrome P450, family 2, subfamily c, polypeptide 68)
- Cyp2c69 (cytochrome P450, family 2, subfamily c, polypeptide 69)
- Cyp2d22 (cytochrome P450, family 2, subfamily d, polypeptide 22)
- Cyp3a11 (cytochrome P450, family 3, subfamily a, polypeptide 11)
- Cyp3a13 (cytochrome P450, family 3, subfamily a, polypeptide 13)
- Cyp3a16 (cytochrome P450, family 3, subfamily a, polypeptide 16)
- Cyp3a25 (cytochrome P450, family 3, subfamily a, polypeptide 25)
- Cyp3a41a (cytochrome P450, family 3, subfamily a, polypeptide 41A)
- Cyp3a44 (cytochrome P450, family 3, subfamily a, polypeptide 44)
- Cyp3a57 (cytochrome P450, family 3, subfamily a, polypeptide 57)
- Cyp3a59 (cytochrome P450, family 3, subfamily a, polypeptide 59)
- Jmjd6 (jumonji domain containing 6)
